AR (androgen receptor)
Homo sapiens, ChEA3 tissue library, colon

Content: genes co-expressed with the factor in samples of this tissue

Co-expressed genes (300):
PYGO1 FIGN TUB UCHL1 SOX5 ANGPT1 CCDC80 LRRN3 MRAS HYCC1 TMX4 CCDC88A DSEL CALHM5 PRKD1 POPDC1 LRP12 FBLN5 SVEP1 TEAD1 CPED1 DGKI GPC4 RP11-576C12.1 MAP1A
VGLL3 CFL2 NLGN1 CDC42EP3 PDE1C FGF5 RP11-536C10.20 CLMP ITGA11 RP11-170N16.2 WWC2 ELOVL2 GDF6 FBN1 STXBP1 HEG1 NAV1 FRMPD4 BMPER RAB3B CHRM2 SYNC GLI2 SLC35B4 OPN1SW
ZFHX4 PDGFC EVI5 ZNF134 MMP16 CAP2 LIMS1 TENM2 BACE1 GDNF DLC1 CLIP3 KCNH7 DZIP1 AKT3 FHOD3 RECK CEP170 SYT9 NF1P4 EPHA5 PLAG1 AK5 LIX1 KATNAL1
ZFPM2 RP11-536C10.10 COPZ2 BNC1 ZNF532 DACH2 KNOP1P3 MAGEA13P LRRC17 AC013461.1 PARVA ANTXR1 CACNA2D1 PPM1E PPP1R3C SGCD ADAMTS5 NAV3 HOXC11 HACD1 NTM NF1P7 NECAB1 FGF2 SEMA3E
RUNX1T1 FARP1 PKD2 SLFN12 PCDHGA7 COL12A1 MTCL2 NEXN MITF DNAAF9 TMEM47 KCTD16 FRMD6 MTCO2P16 LOX SHISAL1 PCDHGC5 FSTL1 ALPK2 LAMC1 CCBE1 HMCN1 AC005682.6 PLCD4 GRIA3
LHFPL6 EPHA8 TWSG1 TRPC3 BARHL2 COLEC10 RP11-17M15.4 LRRC63 SPOCK1 PTPN14 GFRA1 ROR1 ZFP28 GLP1R COL8A1 DYNC2H1 RP11-810K23.10 ARSB DCLK2 HOXC12 EDA2R RP11-810K23.7 SCN9A NAP1L5 SGCB
FAT4 RP11-382A20.3 MED15P1 KIRREL1 SERTAD4 PLEKHM3 DKK3 MAP1B ATP10D LAYN EYA4 ILDR2 STX2 DDR2 NEK7 GTF2IP6 ELAVL2 TTC28 VEGFC MOSPD2 TMEM183AP1 PBX3 TSPYL5 HDIP1 MGARP
HS3ST3A1 RP11-114M1.3 ZNF571 NRXN3 CHST10 RAI14 SERAC1 MXRA7 MN1 PCDHGA2 RP11-501C14.7 FBN2 RP11-309L24.6 TENM3 NUDT11 ZNF804A LIX1L KLF7 SMIM17 FMN2 PRKCA ZFHX2 ENAH AGKP1 CAVIN4
LPAR1 SCHIP1 RP11-136F16.2 RASSF8 KRTAP1-5 BNIP3P17 CALD1 ELOVL4 NXPH1 KRTAP19-3 RP11-810K23.9 PLAAT1 RBM20 SLAIN1 CDH2 RP11-536C10.9 FRY SLIT2 IGFBP3 GREM1 SYPL2 GPX8 OGFRL1 PRKAA2 ALDH1L2
SMR3B TPM1 RP11-40B20.1 SMAD9 AAK1 SGIP1 BICC1 GPR176 FOXG1 MTATP6P16 TENM4 RIMS1 TANC2 MCF2 AC016549.1 SCAND3P1 CDH6 SULF1 MPP4 AC004945.1 CTAG2 CMYA5 LRCH2 SEPTIN11 RUSC2
DAB2 PCDHGA4 EXT1 SNAP25 ITGB1P1 ZEB1 KRT33B CLIP1 MICU3 RTL3 MANSC4 HCRTR2 ZNF569 GLYATL1P2 RP11-58A17.3 RP11-263C24.3 C2CD2 CTIF WIF1 ABCC4 IGF1R PSG5 TPBG ERC1 LA16C-60G3.8
EHD3 RP11-168A11.4 ZMAT3 WASF3 GYS2 SV2A ACKR4 FABP3P2 SERPINE2 RHOBTB1 HHIPL1 ZNF610 NALCN NPVF CALU AL022345.7 RP11-787P24.4 NR3C1 FREM2 MDGA2 CHN1 EPG5 MYEF2 VCAN ADCY1
